Organism: Bos taurus
Source: Gene Ontology annotations
Aspect: molecular function
Evidence codes: IBA biological aspect of ancestor; IEA electronic annotation

Genes annotated directly (2):
- GHDC (GH3 domain containing): enables, IBA
- FPGS (folylpolyglutamate synthase): enables, IEA

Further genes annotated to more specific terms (14):
- PPCS (phosphopantothenoylcysteine synthetase)
- PAICS (phosphoribosylaminoimidazole carboxylase and phosphoribosylaminoimidazolesuccinocarboxamide synthase)
- TTLL10 (tubulin tyrosine ligase like 10)
- TTLL9 (tubulin tyrosine ligase like 9)
- TTLL6 (tubulin tyrosine ligase like 6)
- GSS (glutathione synthetase)
- TTLL4 (tubulin tyrosine ligase like 4)
- CARNS1 (carnosine synthase 1)
- TTLL8 (tubulin tyrosine ligase like 8)
- GCLM (glutamate-cysteine ligase modifier subunit)
- GCLC (glutamate-cysteine ligase catalytic subunit)
- TTL (tubulin tyrosine ligase)
- TTLL1 (TTL family tubulin polyglutamylase complex subunit L1)
- TPGS1 (tubulin polyglutamylase complex subunit 1)

GO term: acid-amino acid ligase activity
Catalysis of the ligation of an acid to an amino acid via a carbon-nitrogen bond, with the concomitant hydrolysis of the diphosphate bond in ATP or a similar triphosphate.
Identifier: GO:0016881
Synonyms: peptide synthase activity
Parent terms: is a ligase activity, forming carbon-nitrogen bonds
Child terms with annotated genes: tetrahydrofolylpolyglutamate synthase activity (1); glutamate-cysteine ligase activity (2); glutathione synthase activity (1); phosphopantothenate--cysteine ligase activity (1); phosphoribosylaminoimidazolesuccinocarboxamide synthase activity (1); tubulin-tyrosine ligase activity (1); carnosine synthase activity (1); protein-glycine ligase activity (2); protein-glutamic acid ligase activity (5); homocarnosine synthase activity (1)
